Organism: Homo sapiens
Source: Enrichr library COVID-19 Related Gene Sets 2021
Set type: gene sets from coronavirus studies: infection signatures, host interactors and screen hits
Resource: https://maayanlab.cloud/covid19/

Genes (131):
- ACSS1 (acyl-CoA synthetase short chain family member 1)
- ADRA2A (adrenoceptor alpha 2A)
- AGRN (agrin)
- ANO7 (anoctamin 7)
- ANO8 (anoctamin 8)
- ANPEP (alanyl aminopeptidase, membrane)
- AQP4 (aquaporin 4)
- ARHGAP23 (Rho GTPase activating protein 23)
- ASPNAT (aspartate N-acetyltransferase)
- BCORL1 (BCL6 corepressor like 1)
- BPNT1 (3'(2'), 5'-bisphosphate nucleotidase 1)
- CALB2 (calbindin 2)
- CCL28 (C-C motif chemokine ligand 28)
- CCND2 (cyclin D2)
- CDH1 (cadherin 1)
- CDT1 (chromatin licensing and DNA replication factor 1)
- CITED4 (Cbp/p300 interacting transactivator with ED-rich tail 4)
- CLN8 (CLN8 transmembrane ER and ERGIC protein)
- CMIP (c-Maf inducing protein)
- COX6A2 (cytochrome c oxidase subunit 6A2)
- CXCL17 (C-X-C motif chemokine ligand 17)
- CXCR3 (C-X-C motif chemokine receptor 3)
- CYP4F3 (cytochrome P450 family 4 subfamily F member 3)
- DLX4 (distal-less homeobox 4)
- DMBT1 (deleted in malignant brain tumors 1)
- DMBX1 (diencephalon/mesencephalon homeobox 1)
- DMTN (dematin actin binding protein)
- EPPK1 (epiplakin 1)
- ESX1 (ESX homeobox 1)
- FASN (fatty acid synthase)
- FBXL16 (F-box and leucine rich repeat protein 16)
- FOXK1 (forkhead box K1)
- FTHL17 (ferritin heavy chain like 17)
- FUS (FUS DNA/RNA binding protein)
- FZD8 (frizzled class receptor 8)
- GDPD1 (glycerophosphodiester phosphodiesterase domain containing 1)
- GIMAP2 (GTPase, IMAP family member 2)
- GLB1L2 (galactosidase beta 1 like 2)
- GNA14 (G protein subunit alpha 14)
- GPR157 (G protein-coupled receptor 157)
- GPR65 (G protein-coupled receptor 65)
- GPX3 (glutathione peroxidase 3)
- GSTM2 (glutathione S-transferase mu 2)
- HERC3 (HECT and RLD domain containing E3 ubiquitin protein ligase 3)
- HGF (hepatocyte growth factor)
- HMGN5 (high mobility group nucleosome binding domain 5)
- HOXB8 (homeobox B8)
- HTRA1 (HtrA serine peptidase 1)
- IFITM5 (interferon induced transmembrane protein 5)
- INCENP (inner centromere protein)
- INSR (insulin receptor)
- KCNQ1 (potassium voltage-gated channel subfamily Q member 1)
- KDM6B (lysine demethylase 6B)
- L3MBTL1 (L3MBTL histone methyl-lysine binding protein 1)
- LGALS2 (galectin 2)
- LGI2 (leucine rich repeat LGI family member 2)
- LIMD1 (LIM domain containing 1)
- LYPD6 (LY6/PLAUR domain containing 6)
- MAGEH1 (MAGE family member H1)
- MAPRE3 (microtubule associated protein RP/EB family member 3)
- MATN3 (matrilin 3)
- MOGAT1 (monoacylglycerol O-acyltransferase 1)
- MRI1 (methylthioribose-1-phosphate isomerase 1)
- MS4A8 (membrane spanning 4-domains A8)
- MUC1 (mucin 1, cell surface associated)
- MUC5AC (mucin 5AC, oligomeric mucus/gel-forming)
- NAT8 (N-acetyltransferase 8 (putative))
- NEUROG3 (neurogenin 3)
- NPDC1 (neural proliferation, differentiation and control 1)
- OR2T5 (olfactory receptor family 2 subfamily T member 5)
- OR7C2 (olfactory receptor family 7 subfamily C member 2)
- OTP (orthopedia homeobox)
- PABPC1L2B (poly(A) binding protein cytoplasmic 1 like 2B)
- PABPC3 (poly(A) binding protein cytoplasmic 3)
- PAH (phenylalanine hydroxylase)
- PCBD2 (pterin-4 alpha-carbinolamine dehydratase 2)
- PCOLCE (procollagen C-endopeptidase enhancer)
- PDE4A (phosphodiesterase 4A)
- PLA2R1 (phospholipase A2 receptor 1)
- PLEKHS1 (pleckstrin homology domain containing S1)
- POFUT1 (protein O-fucosyltransferase 1)
- POU3F3 (POU class 3 homeobox 3)
- PPFIA3 (PPFI scaffold protein A3)
- PPP1R13L (protein phosphatase 1 regulatory subunit 13 like)
- PROC (protein C, inactivator of coagulation factors Va and VIIIa)
- PROM2 (prominin 2)
- PTGER2 (prostaglandin E receptor 2)
- QPCTL (glutaminyl-peptide cyclotransferase like)
- RADIL (Rap associating with DIL domain)
- RERE (arginine-glutamic acid dipeptide repeats)
- RGS9BP (regulator of G protein signaling 9 binding protein)
- RNF44 (ring finger protein 44)
- RTN4R (reticulon 4 receptor)
- SEC31B (SEC31 homolog B, COPII component)
- SETD1B (SET domain containing 1B, histone lysine methyltransferase)
- SEZ6L2 (seizure related 6 homolog like 2)
- SKI (SKI proto-oncogene)
- SLC14A1 (solute carrier family 14 member 1 (Kidd blood group))
- SLC25A23 (solute carrier family 25 member 23)
- SLC25A27 (solute carrier family 25 member 27)
- SLC2A11 (solute carrier family 2 member 11)
- SLC38A11 (solute carrier family 38 member 11)
- SMOC1 (SPARC related modular calcium binding 1)
- SORBS3 (sorbin and SH3 domain containing 3)
- SOX3 (SRY-box transcription factor 3)
- SPINT1 (serine peptidase inhibitor, Kunitz type 1)
- STC1 (stanniocalcin 1)
- SYCE2 (synaptonemal complex central element protein 2)
- TBC1D30 (TBC1 domain family member 30)
- TCN2 (transcobalamin 2)
- TEX38 (testis expressed 38)
- TGFB1 (transforming growth factor beta 1)
- TLCD2 (TLC domain containing 2)
- TMEM120B (transmembrane protein 120B)
- TMEM178B (transmembrane protein 178B)
- TMEM213 (transmembrane protein 213)
- TMT1A (thiol methyltransferase 1A)
- TNFRSF14 (TNF receptor superfamily member 14)
- TNFSF12 (TNF superfamily member 12)
- TOR4A (torsin family 4 member A)
- TP53 (tumor protein p53)
- TP53I11 (tumor protein p53 inducible protein 11)
- TP53INP2 (tumor protein p53 inducible nuclear protein 2)
- TRPC3 (transient receptor potential cation channel subfamily C member 3)
- TTR (transthyretin)
- UNC5B (unc-5 netrin receptor B)
- VASN (vasorin)
- WFDC2 (WAP four-disulfide core domain 2)
- ZFP14 (ZFP14 zinc finger protein)
- ZNF205 (zinc finger protein 205)
- ZNF575 (zinc finger protein 575)

Gene list: Coronavirus Perturbation; 174 Down Genes from GEN3VA Human Calu-3 2B4 cells; Accession: GSE45042 Platform: GPL6480 Entry 2
Study: GSE45042
